platelet activating factor biosynthetic process
Macaca mulatta, Gene Ontology annotations

The chemical reactions and pathways resulting in the formation of platelet activating factor, 1-O-alkyl-2-acetyl-sn-glycerol 3-phosphocholine, where alkyl = hexadecyl or octadecyl. Platelet activating factor is an inflammatory mediator released from a variety of cells in response to various stimuli.

Identifier: GO:0006663
Synonyms: PAF biosynthesis; PAF biosynthetic process; platelet activating factor anabolism; platelet activating factor biosynthesis; platelet activating factor formation; platelet activating factor synthesis
Parent terms: is a ether lipid biosynthetic process; is a platelet activating factor metabolic process; is a glycerophospholipid biosynthetic process
Aspect: biological process
Evidence codes: IEA electronic annotation

Genes annotated directly: involved in, IEA (4):
- LOC718510
- CHPT1 (choline phosphotransferase 1)
- LPCAT2 (lysophosphatidylcholine acyltransferase 2)
- PLA2G4A (phospholipase A2 group IVA)
